Phenotype: liver
Organism: Danio rerio
Source: ZFIN single-gene phenotypes, by affected structure or process (part 1 of 3)
Aspect: zebrafish anatomy
Solid compound organ with three lobes that has many functions including bile production, blood detoxification, the production of critical plasma proteins and clotting factors, complement proteins  and the storage of many substances, such as lipids, amino acids, iron, and glycogen. Female fish produce vitellogenins in the liver.
Identifier: ZFA:0000123
Parent terms: is a anatomical entity; is a solid compound organ; part of liver and biliary system; part of digestive system
Child terms with annotated genes: hepatic vein (1); hepatic portal vein (1); hepatic sinusoid (6); bile canaliculus (11); bile ductule (12); intrahepatic bile duct (40); left liver lobe (1); hepatocyte (69)

Genes whose perturbation gives this phenotype (529):
- dre-mir-731: (decreased amount) AB + MO1-dre-mir-731 ZDB-PUB-200403-150; (decreased size) AB + MO1-dre-mir-731 ZDB-PUB-200403-150
- ssrp1a (structure specific recognition protein 1a): (absent) ssrp1a<s819/s819> ZDB-PUB-130408-7; (apoptotic) ssrp1a<s819/s819> ZDB-PUB-130408-7; (decreased size) ssrp1a<s819/s819> ZDB-PUB-130408-7; 2 more
- ltv1: (decreased distribution) ltv1<swu54/swu54> (TU) ZDB-PUB-211026-10; (quality) ltv1<hi239Tg> ZDB-PUB-060503-2; (hypoplastic) ltv1<hi239Tg/hi239Tg> ZDB-PUB-040708-1; 1 more
- eif3d: (quality) eif3d<hi2230Tg> ZDB-PUB-060503-2; (hypoplastic) eif3d<hi2230Tg/hi2230Tg> ZDB-PUB-040708-1
- mbtps1: (circular) mbtps1<hi1487Tg> ZDB-PUB-110519-27
- rpl9: (quality) rpl9<hi1422Tg> ZDB-PUB-060503-2; (hypoplastic) rpl9<hi1422Tg/hi1422Tg> ZDB-PUB-040708-1
- pgrmc2 (progesterone receptor membrane component 2): (decreased amount) pgrmc2<ecu10/ecu10> ZDB-PUB-190714-8
- rgmb: (decreased size) WT + MO1-rgmb ZDB-PUB-110207-19
- rpl24: (hypoplastic) rpl24<hi1284Tg/hi1284Tg> ZDB-PUB-040708-1
- nol10 (nucleolar protein 10): (hypoplastic) nol10<hi2806Tg/hi2806Tg> ZDB-PUB-040708-1; (quality) nol10<hi2806Tg> ZDB-PUB-060503-2
- uox: (decreased amount) uox<nz56/nz56> ZDB-PUB-221224-15
- nkx1-2a: (decreased amount) nkx1.2la<ouc1005/ouc1005> (AB) ZDB-PUB-240527-12; (increased amount) nkx1.2la<ouc1005/ouc1005> (AB) ZDB-PUB-240527-12
- cdc37: (hypoplastic) cdc37<hi2062Tg/hi2062Tg> ZDB-PUB-040708-1; (quality) cdc37<hi2062Tg> ZDB-PUB-060503-2
- cxcl12b: (duplicated) s854Tg + MO1-cxcl12b ZDB-PUB-080826-45
- rpl12: (hypoplastic) rpl12<hi3076Tg/hi3076Tg> ZDB-PUB-040708-1; (quality) rpl12<hi3076Tg> ZDB-PUB-060503-2
- atp5pb: (color) atp5pb<xu0363Gt/xu0363Gt> ZDB-PUB-110523-11
- ahcy (adenosylhomocysteinase): (lipid droplet present) WT + MO1-ahcy ZDB-PUB-090217-19; (nucleus increased size) ahcy<p14nb/p14nb> ZDB-PUB-090217-19; (lipid droplet present) ahcy<p14nb/p14nb> ZDB-PUB-090217-19; 3 more
- rgma: (decreased size) WT + MO1-rgma ZDB-PUB-110207-19
- taf7: (hypoplastic) taf7<hi889Tg/hi889Tg> ZDB-PUB-040708-1
- tbxta: (spatial pattern) AB + MO2-tbxta ZDB-PUB-170629-1; (position) AB + MO2-tbxta ZDB-PUB-170629-1
- abcb11b: (increased amount) abcb11b<ci200/ci200> ZDB-PUB-171102-4
- jag2b: (endodermal cell decreased amount) jag2b<hu3425/hu3425>; um14Tg ZDB-PUB-171005-6; (canonical Wnt signaling pathway decreased occurrence) jag2b<hu3425/hu3425>; um14Tg ZDB-PUB-171005-6
- unm_muz102: (color) unm_muz102<muz102/muz102> (AB) ZDB-PUB-150508-4; (fatty) unm_muz102<muz102/muz102> (AB) ZDB-PUB-150508-4
- mrpl24: (increased size) AB + MO2-mrpl24 ZDB-PUB-200429-17; (fatty) AB + MO2-mrpl24 ZDB-PUB-200429-17
- slc25a5: (hypoplastic) slc25a5<hi526aTg/hi526aTg> ZDB-PUB-040708-1; (quality) slc25a5<hi526aTg> ZDB-PUB-060503-2
- kif7: (mislocalised) AB + CRISPR3-kif7 ZDB-PUB-200802-10
- ilf2 (interleukin enhancer binding factor 2): (decreased amount) um14Tg + CRISPR2-ilf2 ZDB-PUB-200728-16; (decreased distribution) um14Tg + CRISPR2-ilf2 ZDB-PUB-200728-16
- tnfb: (decreased size) AB + MO1-tnfb ZDB-PUB-101115-15
- scarb1: (high-density lipoprotein decreased amount) scarb1<ibl5/ibl5> (AB/TL) ZDB-PUB-230318-42; (high-density lipoprotein decreased amount) scarb1<ibl4/ibl4> (AB/TL) ZDB-PUB-230318-42
- ptger4a: (decreased distribution) as3Tg + MO1-ptger4a + MO2-ptger4a ZDB-PUB-140509-2; (decreased size) as3Tg + MO1-ptger4a + MO2-ptger4a ZDB-PUB-140509-2
- lumpazi: (necrotic) lumpazi<th209b/th209b> ZDB-PUB-970210-25; (quality) lumpazi<th209b> ZDB-PUB-060503-2
- sec63: (mitochondrion decreased size) sec63<st67/st67> ZDB-PUB-120807-44; (endoplasmic reticulum broken) sec63<st67/st67> ZDB-PUB-120807-44; (fatty) sec63<st67/st67> ZDB-PUB-120807-44; 7 more
- dnmt3bb.1: (position) twu34Tg + MO1-dnmt3bb.1 ZDB-PUB-170909-7
- rab35b: (heterotaxic) WT + MO1-rab35b ZDB-PUB-190822-7; (position) WT + MO1-rab35b ZDB-PUB-190822-7
- lrpprc: (lipid increased amount) lrpprc<mn0235Gt/mn0235Gt> ZDB-PUB-221122-17; (lipid spatial pattern) lrpprc<mn0235Gt/mn0235Gt> ZDB-PUB-221122-17; (low brightness) lrpprc<mn0235Gt/mn0235Gt> ZDB-PUB-221122-17
- capn3a: (decreased size) TU + MO1-capn3a ZDB-PUB-190405-14
- dio3b: (decreased size) WIK + MO1-dio3b ZDB-PUB-140402-2
- sox9b: (green) sox9b<fh313/fh313> ZDB-PUB-120702-40
- elovl2: (decreased amount) elovl2<zf3426/zf3426> ZDB-PUB-200905-3; (phosphatidylethanolamine increased amount) elovl2<zf3426/zf3426> ZDB-PUB-200905-3; (lysophosphatidylcholine increased amount) elovl2<zf3426/zf3426> ZDB-PUB-200905-3; 11 more
- rcl1 (RNA terminal phosphate cyclase-like 1): (quality) rcl1<hi2452Tg> ZDB-PUB-060503-2; (absent) rcl1<hi2452Tg/hi2452Tg> (AB) ZDB-PUB-210522-5; (decreased distribution) rcl1<hi2452Tg/hi2452Tg> (AB) ZDB-PUB-210522-5; 3 more
- airim: (hypoplastic) airim<hi572Tg/hi572Tg> ZDB-PUB-040708-1; (quality) airim<hi572Tg> ZDB-PUB-060503-2; (quality) airim<hi2677dTg> ZDB-PUB-060503-2
- epas1b: (decreased amount) WT + MO1-epas1b ZDB-PUB-140708-1; (decreased size) as3Tg + MO1-epas1b ZDB-PUB-140708-1; (decreased size) WT + MO1-epas1b ZDB-PUB-140708-1; 2 more
- smo (smoothened, frizzled class receptor): (decreased amount) smo<hi1640Tg/hi1640Tg> ZDB-PUB-120111-10; (morphology) smo<hi1640Tg/hi1640Tg>; zf5Tg ZDB-PUB-080421-3; (morphology) smo<b641/b641> (AB) ZDB-PUB-010905-3; 2 more
- rgmd: (decreased size) WT + MO1-rgmd ZDB-PUB-110207-19
- nup88: (hypoplastic) nup88<sa2206/sa2206> (AB) ZDB-PUB-181215-9
- setdb2: (mislocalised radially) WT + MO2-setdb2 ZDB-PUB-110128-11; (centered) WT + MO2-setdb2 ZDB-PUB-110128-11; (mislocalised radially) WT + MO1-setdb2 ZDB-PUB-110128-11; 1 more
- nmd3 (NMD3 ribosome export adaptor): (quality) nmd3<hi2570Tg> ZDB-PUB-060503-2
- ptgs2a: (decreased distribution) as3Tg + MO1-ptgs2a + MO2-ptgs2a ZDB-PUB-140509-2; (decreased size) as3Tg + MO1-ptgs2a + MO2-ptgs2a ZDB-PUB-140509-2
- hnf1ba: (aplastic) hnf1ba<hi2169Tg/hi2169Tg> ZDB-PUB-100427-14; (aplastic) hnf1ba<hi2169Tg/hi2169Tg> ZDB-PUB-080722-19; (decreased size) hnf1ba<hi2169Tg/hi2169Tg> ZDB-PUB-041004-5; 8 more
- ptgs1: (decreased distribution) as3Tg + MO1-ptgs1 + MO2-ptgs1 ZDB-PUB-140509-2; (decreased size) as3Tg + MO1-ptgs1 + MO2-ptgs1 ZDB-PUB-140509-2
- odc1: (hypoplastic) odc1<hi1841bTg/hi1841bTg> ZDB-PUB-040708-1
- gam: (quality) gam<tf207d/tf207d> ZDB-PUB-060503-2; (necrotic) gam<tf207d/tf207d> ZDB-PUB-970210-25
- mettl3: (mRNA (2'-O-methyladenosine-N6-)-methyltransferase activity decreased occurrence) mettl3<ihb306/ihb306> (AB) ZDB-PUB-171204-45; (mRNA (2'-O-methyladenosine-N6-)-methyltransferase activity decreased occurrence) mettl3<ihb307/ihb307> (AB) ZDB-PUB-171204-45
- leg1.2: (lipid metabolic process disrupted) leg1.2<zju22/zju22> (AB) ZDB-PUB-250209-10; (decreased size) AB + MO1-leg1.2 ZDB-PUB-110823-25; (lipid droplet increased amount) leg1.2<zju22/zju22> (AB) ZDB-PUB-250209-10; 1 more
- pkd1l1: (D-glutamyltransferase activity increased process quality) pkd1l1<hsc117/hsc117> (AB) ZDB-PUB-230907-67; (intrahepatic bile duct decreased area) pkd1l1<hsc117/hsc117> (AB) ZDB-PUB-230907-67; (L-alanine:2-oxoglutarate aminotransferase activity increased process quality) pkd1l1<hsc117/hsc117> (AB) ZDB-PUB-230907-67
- aldh1a2: (decreased size) WT + MO3-aldh1a2 ZDB-PUB-120928-22
- ptger2a (prostaglandin E receptor 2a (subtype EP2)): (decreased distribution) as3Tg + MO1-ptger2a + MO2-ptger2a ZDB-PUB-140509-2; (decreased size) as3Tg + MO1-ptger2a + MO2-ptger2a ZDB-PUB-140509-2
- focad: (has extra parts of type liver collagen trimer) focad<imb6/imb6> (AB) ZDB-PUB-220723-2
- tfr2: (iron(3+) increased amount) tfr2<f6/f6> ZDB-PUB-180614-17; (decreased amount) tfr2<f6/f6> ZDB-PUB-180614-17; (absent) tfr2<f6/f6> ZDB-PUB-180614-17
- gaa: (glycogen granule increased amount) gaa<zf752/zf752> ZDB-PUB-170104-2
- gnl3: (hypoplastic) gnl3<hi299Tg/hi299Tg> ZDB-PUB-040708-1; (quality) gnl3<hi299Tg> ZDB-PUB-060503-2
- aldh8a1: (decreased size) WT + MO2-aldh8a1 ZDB-PUB-120928-22
- tspan6: (decreased size) tspan6<tsu10ci/tsu10ci> ZDB-PUB-190803-9; (morphology) tspan6<tsu10ci/tsu10ci> ZDB-PUB-190803-9
- dnaaf1: (spatial pattern) dnaaf1<tm317b/tm317b> ZDB-PUB-240804-1
- fbl: (hypoplastic) fbl<hi2581Tg/hi2581Tg> ZDB-PUB-040708-1; (quality) fbl<hi2581Tg> ZDB-PUB-060503-2; (quality) fbl<hi3580Tg> ZDB-PUB-060503-2
- bysl: (quality) bysl<hi3351Tg> ZDB-PUB-060503-2; (hypoplastic) bysl<hi3351Tg/hi3351Tg> ZDB-PUB-040708-1
- atp6ap2: (quality) atp6ap2<hi3681Tg> ZDB-PUB-060503-2; (hypoplastic) atp6ap2<hi3681Tg/hi3681Tg> ZDB-PUB-040708-1
- xbp1: (decreased size) as3Tg + MO1-xbp1 ZDB-PUB-030319-9
- efnb1: (absent) efnb1<nim26/nim26> ZDB-PUB-161110-11
- sec61a1a (SEC61 translocon subunit alpha 1a): (hypoplastic) sec61a1a<hi1058Tg/hi1058Tg> ZDB-PUB-040708-1; (quality) sec61a1a<hi2839bTg> ZDB-PUB-060503-2
- heatr1: (quality) heatr1<hi932Tg> ZDB-PUB-060503-2; (quality) heatr1<hi3028Tg> ZDB-PUB-060503-2; (hypoplastic) heatr1<hi932Tg/hi932Tg> ZDB-PUB-040708-1
- mapk10: (determination of liver left/right asymmetry decreased process quality) mapk10<n5/n5> ZDB-PUB-220331-13
- polr1c: (hypoplastic) polr1c<hi1124Tg/hi1124Tg> ZDB-PUB-040708-1; (quality) polr1c<hi1883Tg> ZDB-PUB-060503-2; (quality) polr1c<hi1124Tg> ZDB-PUB-060503-2
- eed: (vesicle increased amount) eed<ul4/ul4> (TU) ZDB-PUB-211129-62; (lipid increased amount) eed<ul4/ul4> (TU) ZDB-PUB-211129-62
- polr3b: (decreased size) polr3b<m74/m74> ZDB-PUB-071210-2
- dhx58 (DExH-box helicase 58): (decreased amount) dhx58<ihbybz001/ihbybz001> (AB) ZDB-PUB-220820-6
- ift54: (morphology) traf3ip1<tp49d/tp49d> ZDB-PUB-970210-25; (quality) traf3ip1<tp49d> ZDB-PUB-060503-2
- rps29: (hypoplastic) rps29<hi2903Tg/hi2903Tg> ZDB-PUB-040708-1
- prickle1a: (decreased functionality) WT + MO4-prickle1a ZDB-PUB-110119-7; (decreased size) WT + MO4-prickle1a ZDB-PUB-110119-7; (mislocalised) WT + MO4-prickle1a ZDB-PUB-110119-7
- top2a: (regenerating tissue hypoplastic) top2a<cz4/+> (AB) ZDB-PUB-090424-16; (regenerating tissue hypoplastic) top2a<hi3635Tg/+> ZDB-PUB-090424-16
- stk36: (inverted) AB + MO1-stk36 + MO4-tp53 ZDB-PUB-090324-16; (position) AB + MO1-stk36 + MO4-tp53 ZDB-PUB-090324-16
- nucleolin: (quality) ncl<hi2078Tg> ZDB-PUB-060503-2; (hypoplastic) ncl<hi2078Tg/hi2078Tg> ZDB-PUB-040708-1
- qars1: (hypoplastic) qars1<hi2216Tg/hi2216Tg> ZDB-PUB-040708-1; (quality) qars1<hi2216Tg> ZDB-PUB-060503-2
- irf2bp2a: (apoptotic process increased occurrence) irf2bp2a<zf3610/zf3610> ZDB-PUB-220611-17; (decreased size) WT + MO1-irf2bp2a ZDB-PUB-220611-17; (decreased size) irf2bp2a<zf3610/zf3610> ZDB-PUB-220611-17; 1 more
- tnfaip3: (decreased size) tnfaip3<dgi4/dgi4>; gz15Tg; m1018Tg ZDB-PUB-201120-49
- rae1: (hypoplastic) rae1<hi1951Tg/hi1951Tg> ZDB-PUB-040708-1; (quality) rae1<hi1951Tg> ZDB-PUB-060503-2; (hypoplastic) rae1<sa2291/sa2291> (TL) ZDB-PUB-120207-1
- clint1a: (hypoplastic) clint1a<hi1520Tg/hi1520Tg> ZDB-PUB-040708-1; (quality) clint1a<hi2558Tg> ZDB-PUB-060503-2; (quality) clint1a<hi1520Tg> ZDB-PUB-060503-2; 1 more
- rargb: (bilateral) WT + MO1-rargb ZDB-PUB-120928-22
- sf1: (quality) sf1<hi3282Tg> ZDB-PUB-060503-2; (hypoplastic) sf1<hi3282Tg/hi3282Tg> ZDB-PUB-040708-1
- flna: (mislocalised) AB + CRISPR2-flna ZDB-PUB-200802-10
- cyp11a1.2: (decreased amount) cyp11a1.2<sh565/sh565> ZDB-PUB-191108-25
- chmp6b: (hypoplastic) chmp6b<hi3017Tg/hi3017Tg> ZDB-PUB-040708-1; (quality) chmp6b<hi3017Tg> ZDB-PUB-060503-2
- rbm15: (decreased amount) rbm15<cq96/cq96> ZDB-PUB-200611-4; (increased amount) rbm15<cq96/cq96> ZDB-PUB-200611-4
- anxa4: (apoptotic process increased process quality) WT + CRISPR2-anxa4 ZDB-PUB-140903-10; (apoptotic process increased process quality) s870Tg + MO2-anxa4 ZDB-PUB-140903-10; (apoptotic process increased process quality) s870Tg + MO1-anxa4 ZDB-PUB-140903-10
- byp: (morphology) byp<tu244c/tu244c> ZDB-PUB-970210-25; (quality) byp<tu244c/tu244c> ZDB-PUB-060503-2; (morphology) byp<tn209/tn209> ZDB-PUB-970210-25; 1 more
- insrb (insulin receptor b): (decreased amount) insrb<ihb358/ihb358> ZDB-PUB-180120-11; (decreased amount) insrb<ihb358/ihb358> ZDB-PUB-180814-17; (glucose-6-phosphatase activity decreased occurrence) insrb<ihb358/ihb358> ZDB-PUB-180814-17; 7 more
- mphosph10: (cell cycle arrested) mphosph10<zju10/zju10> ZDB-PUB-190219-8; (nucleolus increased size) mphosph10<zju10/zju10> ZDB-PUB-190219-8; (decreased amount) mphosph10<zju10/zju10> ZDB-PUB-190219-8; 1 more
- chchd4a: (decreased amount) chchd4a<bns292/bns292> (AB) ZDB-PUB-181127-22
- pho: (low brightness) pho<hi43Tg/hi43Tg> ZDB-PUB-991102-1; (structure) pho<hi43Tg/hi43Tg> ZDB-PUB-991102-1; (hypoplastic) pho<hi43Tg/hi43Tg> ZDB-PUB-040708-1; 1 more
- ddx18 (DEAD-box helicase 18): (quality) ddx18<hi1727Tg> ZDB-PUB-060503-2; (hypoplastic) ddx18<hi1727Tg/hi1727Tg> ZDB-PUB-040708-1
- wdr12: (hypoplastic) wdr12<hi3120Tg/hi3120Tg> ZDB-PUB-040708-1; (quality) wdr12<hi3120Tg> ZDB-PUB-060503-2
- rprd1b: (quality) rprd1b<hi3400Tg> ZDB-PUB-060503-2; (hypoplastic) rprd1b<hi3400Tg/hi3400Tg> ZDB-PUB-040708-1
- cep128: (decreased size) AB/TL + MO1-cep128 ZDB-PUB-180308-6
- raptor: (decreased size) cq32Tg + MO1-raptor ZDB-PUB-171219-3; (decreased amount) cq32Tg + MO1-raptor ZDB-PUB-171219-3
- foxj1a: (bilateral) TU + MO3-foxj1a ZDB-PUB-090319-5; (right side of whole organism anterior-posterior axis) TU + MO3-foxj1a ZDB-PUB-090319-5
- npas4l: (hepatocyte morphology) npas4l<s5/s5>; gz15Tg/gz15Tg; y1Tg ZDB-PUB-080922-7; (decreased size) npas4l<s5/s5>; gz15Tg/gz15Tg; y1Tg ZDB-PUB-080922-7; (increased amount) npas4l<la1164/la1164> ZDB-PUB-171007-6; 4 more
- akt2 (AKT serine/threonine kinase 2): (decreased amount) akt2<ihb505/ihb505> ZDB-PUB-170131-5; (decreased amount) akt2<ihb504/ihb504> ZDB-PUB-170131-5
- fads2: (alpha-linolenic acid increased amount) fads2<zf3386/zf3386> (AB) ZDB-PUB-200908-3; (decreased amount) fads2<zf3386/zf3386> (AB) ZDB-PUB-200908-3; (gamma-linolenic acid decreased amount) fads2<zf3386/zf3386> (AB) ZDB-PUB-200908-3; 6 more
- cebpa: (decreased distribution) cebpa<rj31/rj31> ZDB-PUB-151030-9; (cell population proliferation increased occurrence) cebpa<rj31/+> ZDB-PUB-151030-9; (apoptotic process increased process quality) cebpa<rj31/+> ZDB-PUB-151030-9; 4 more
- mybbp1a: (increased size) mybbp1a<hi1552Tg/hi1552Tg> ZDB-PUB-040708-1; (quality) mybbp1a<hi1552Tg> ZDB-PUB-060503-2
- kri1: (hypoplastic) kri1<hi2155Tg/hi2155Tg> ZDB-PUB-040708-1; (quality) kri1<hi2155Tg> ZDB-PUB-060503-2
- adgrg1: (increased distribution) adgrg1<hn10/hn10> (TU) ZDB-PUB-230514-35; (decreased distribution) adgrg1<hn10/hn10> (TU) ZDB-PUB-230514-35
- ruvbl2 (RuvB-like AAA ATPase 2): (quality) ruvbl2<fw039k/fw039k> ZDB-PUB-060503-2
- rrp1: (hypoplastic) rrp1<hi2689Tg/hi2689Tg> ZDB-PUB-040708-1; (quality) rrp1<hi2705aTg> ZDB-PUB-060503-2; (quality) rrp1<hi2689Tg> ZDB-PUB-060503-2
- cdx4: (mislocalised posteriorly) cdx4<hi2188aTg/hi2188aTg> ZDB-PUB-080226-20
- daw1: (mislocalised radially) AB + MO1-daw1 ZDB-PUB-100625-18
- vars1: (hypoplastic) vars1<hi558Tg/hi558Tg> ZDB-PUB-040708-1
- dnaaf4: (mislocalised laterally) WT + MO3-dnaaf4 + MO4-dnaaf4 ZDB-PUB-130805-19
- med12: (morphology) med12<s435/s435> ZDB-PUB-080414-12; (decreased size) med12<s435/s435> ZDB-PUB-080414-12; (decreased size) med12<s432/s432>; s854Tg ZDB-PUB-080414-12; 5 more
- tnfa: (decreased size) AB + MO6-tnfa ZDB-PUB-160702-2; (decreased size) AB + MO3-tnfa ZDB-PUB-101115-15
- rnf113a: (quality) rnf113a<hi3013Tg> ZDB-PUB-060503-2; (hypoplastic) rnf113a<hi3013Tg/hi3013Tg> ZDB-PUB-040708-1
- mpv17: (anatomical structure quality) mpv17<cig10b/cig10b> ZDB-PUB-210922-6; (dihydroorotase activity decreased efficacy) mpv17<a9/a9> ZDB-PUB-190306-3; (morphology) mpv17<cig10b/cig10b> ZDB-PUB-210922-6; 3 more
- tmprss6 (transmembrane serine protease 6): (decreased size) WT + MO1-tmprss6 ZDB-PUB-110207-19
- met: (decreased size) AB + MO5-met ZDB-PUB-081203-18; (decreased size) AB + MO1-met ZDB-PUB-081203-18; (decreased size) AB + MO4-met ZDB-PUB-081203-18; 2 more
- cpsf1: (quality) cpsf1<hi2675Tg> ZDB-PUB-060503-2; (hypoplastic) cpsf1<hi2675Tg/hi2675Tg> ZDB-PUB-040708-1
- bhmt: (decreased size) WT + MO1-bhmt ZDB-PUB-111013-4
- ndr2 (nodal-related 2): (quality) ndr2<hi2718aTg> ZDB-PUB-060503-2; (hypoplastic) ndr2<hi2718aTg/hi2718aTg> ZDB-PUB-040708-1
- eif2b3: (increased amount) eif2b3<ck156a/ck156a> ZDB-PUB-210202-2
- her5: (morphology) WT + MO1-her5 ZDB-PUB-080414-12; (decreased size) WT + MO1-her5 ZDB-PUB-080414-12
- sbds (SBDS ribosome maturation factor): (decreased amount) sbds<nu132/nu132> ZDB-PUB-200810-8; (fibrotic) sbds<nu132/nu132> ZDB-PUB-200810-8; (cell population proliferation decreased process quality) sbds<nu132/nu132> ZDB-PUB-200810-8; 1 more
- fam32a (family with sequence similarity 32 member A): (quality) fam32a<hi3885Tg> ZDB-PUB-060503-2
- gli2a: (decreased amount) gli2a<ty17a/ty17a> ZDB-PUB-120111-10
- foxa2: (decreased size) gz2Tg; gz4Tg; m1018Tg + MO1-foxa2 ZDB-PUB-080414-12
- atp1a2a: (mislocalised) TL + MO1-atp1a2a ZDB-PUB-070504-2
- rock2b: (inverted) AB + MO2-rock2b ZDB-PUB-101201-10; (symmetry) AB + MO2-rock2b ZDB-PUB-101201-10; (symmetry) AB + MO1-rock2b ZDB-PUB-101201-10; 1 more
- tubg1: (hypoplastic) tubg1<hi3785Tg/hi3785Tg> ZDB-PUB-040708-1; (quality) tubg1<hi3785Tg> ZDB-PUB-060503-2; (increased size) tubg1<hi3785Tg> ZDB-PUB-050711-9
- prkci: (morphology) prkci<m567/m567>; s854Tg ZDB-PUB-081029-18
- rarga: (decreased size) WT + MO1-rarga ZDB-PUB-120928-22
- unm_muz117: (increased size) unm_muz117<muz117/muz117> (AB) ZDB-PUB-150508-4; (color) unm_muz117<muz117/muz117> (AB) ZDB-PUB-150508-4
- tesmin: (decreased amount) tesmin<zf3606/zf3606> (AB) ZDB-PUB-220317-5; (increased amount) tesmin<zf3606/zf3606> (AB) ZDB-PUB-220317-5; (triglyceride increased amount) tesmin<zf3606/zf3606> (AB) ZDB-PUB-220317-5; 4 more
- ctcf: (aplastic) ctcf<hi870Tg/hi870Tg> ZDB-PUB-070711-15; (quality) ctcf<hi870Tg> ZDB-PUB-060503-2
- tsr2: (quality) tsr2<hi1116aTg> ZDB-PUB-060503-2; (hypoplastic) tsr2<hi1116aTg/hi1116aTg> ZDB-PUB-040708-1
- adsl: (mislocalised laterally) AB/EKW + MO1-adsl ZDB-PUB-220209-9
- sptan1: (necrotic) sptan1<st60/st60> ZDB-PUB-070303-44
- f5: (absent) f5<mi4006/mi4006> ZDB-PUB-190608-2
- cad: (hypoplastic) cad<hi2694Tg/hi2694Tg> ZDB-PUB-040708-1; (quality) cad<hi2694Tg> ZDB-PUB-060503-2
- smc2: (decreased distribution) smc2<zf3797/zf3797>; gz15Tg (AB) ZDB-PUB-210929-8; (apoptotic process increased process quality) smc2<zf3797/zf3797>; gz15Tg (AB) ZDB-PUB-210929-8; (decreased distribution) smc2<zf3797/zf3797> (AB) ZDB-PUB-210929-8; 3 more
- rpl11: (hypoplastic) rpl11<hi3820bTg/hi3820bTg> ZDB-PUB-040708-1; (absent) rpl11<hi3820bTg/hi3820bTg> ZDB-PUB-171212-7; (immature) rpl11<hi3820bTg/hi3820bTg> ZDB-PUB-101201-41; 1 more
- cltca: (quality) cltca<hi2462Tg> ZDB-PUB-060503-2; (hypoplastic) cltca<hi2462Tg/hi2462Tg> ZDB-PUB-040708-1
- mtm1: (recycling endosome mislocalised) mtm1<zf711/zf711> ZDB-PUB-230726-37; (decreased amount) mtm1<zf711/zf711> ZDB-PUB-230726-37; (lipid increased amount) mtm1<zf711/zf711> ZDB-PUB-230726-37; 1 more
- nifk: (hypoplastic) nifk<hi1581Tg/hi1581Tg> ZDB-PUB-040708-1
- prkcsh (PRKCSH beta subunit of glucosidase II): (cystic) WT + MO1-prkcsh ZDB-PUB-130610-74; (endoplasmic reticulum disoriented) WT + MO1-prkcsh ZDB-PUB-130610-74; (endoplasmic reticulum swollen) WT + MO1-prkcsh ZDB-PUB-130610-74
- unm_muz105: (fatty) unm_muz105<muz105/muz105> (AB) ZDB-PUB-150508-4; (color) unm_muz105<muz105/muz105> (AB) ZDB-PUB-150508-4
- ctns (cystinosin, lysosomal cystine transporter): (cystine increased amount) ctns<sa14661/sa14661> ZDB-PUB-170216-2
- dld: (mislocalised) dld<tr233/tr233>; s870Tg ZDB-PUB-140617-4
- lars1b: (decreased size) lars1b<oi3/oi3>; oi2Tg (AB) ZDB-PUB-210418-12; (decreased amount) lars1b<cq68/cq68> ZDB-PUB-180929-2; (shape) lars1b<oi12/oi12>; oi2Tg (AB) ZDB-PUB-240529-11; 17 more
- ids: (increased size) ids<ia200/ia200> ZDB-PUB-190223-15
- sdad1: (quality) sdad1<hi297Tg> ZDB-PUB-060503-2; (hypoplastic) sdad1<hi297Tg/hi297Tg> ZDB-PUB-040708-1
- gmnn: (mislocalised radially) gz15Tg + MO2-gmnn ZDB-PUB-110519-30; (mislocalised radially) AB + MO2-gmnn ZDB-PUB-110519-30
- unm_muz113: (increased size) unm_muz113<muz113/muz113> (AB) ZDB-PUB-150508-4
- rbm42: (quality) rbm42<hi2735aTg> ZDB-PUB-060503-2; (hypoplastic) rbm42<hi2735aTg/hi2735aTg> ZDB-PUB-040708-1
- unm_muz104: (increased size) unm_muz104<muz104/muz104> (AB) ZDB-PUB-150508-4; (fatty) unm_muz104<muz104/muz104> (AB) ZDB-PUB-150508-4; (color) unm_muz104<muz104/muz104> (AB) ZDB-PUB-150508-4
- il10rb: (quality) il10rb<hi3147Tg> ZDB-PUB-060503-2
- actl6a: (hypoplastic) actl6a<hi1072Tg/hi1072Tg> ZDB-PUB-040708-1
- atp7a: (copper-63 decreased amount) atp7a<gw71/gw71> ZDB-PUB-180307-4
- rps11: (quality) rps11<hi2799Tg> ZDB-PUB-060503-2; (hypoplastic) rps11<hi2799Tg/hi2799Tg> ZDB-PUB-040708-1
- rbm19: (decreased size) rbm19<fw07g/fw07g> (TL) ZDB-PUB-030728-19; (quality) rbm19<fw07g/fw07g> ZDB-PUB-060503-2
- ciao3: (spatial pattern) narfl<ihb379/ihb379> ZDB-PUB-191106-7; (decreased amount) narfl<ihb379/ihb379> ZDB-PUB-191106-7; (spatial pattern) narfl<ihb166/ihb166> ZDB-PUB-191106-7; 1 more
- nop14: (hypoplastic) nop14<hi63Tg/hi63Tg> ZDB-PUB-040708-1
- cygb1: (decreased amount) cygb1<uhh1/uhh1> (TU) ZDB-PUB-230810-43
- mars1: (hypoplastic) mars1<hi4134Tg/hi4134Tg> ZDB-PUB-040708-1; (quality) mars1<hi4134Tg> ZDB-PUB-060503-2
- selenoh: (decreased amount) AB + MO1-selenoh ZDB-PUB-160903-3; (decreased amount) selenoh<hi2737Tg/hi2737Tg> ZDB-PUB-160903-3; (quality) selenoh<hi2737Tg> ZDB-PUB-060503-2; 3 more
- lrp5: (decreased size) as3Tg + MO1-lrp5 ZDB-PUB-130403-19
- gba1 (glucosylceramidase beta 1): (increased amount) gba1<zf3252/zf3252> (AB/TL) ZDB-PUB-220323-35; (macrophage increased amount) gba1<sh391/sh391> (TL) ZDB-PUB-150918-13; (macrophage morphology) gba1<sh391/sh391> (TL) ZDB-PUB-150918-13; 5 more
- cdc6: (morphology) cdc6<tsu21cd/tsu21cd> ZDB-PUB-171007-1
- cobll1a: (decreased distribution) cobll1a<hn17/hn17> (TU) ZDB-PUB-240503-14; (increased distribution) cobll1a<hn17/hn17> (TU) ZDB-PUB-240503-14
- gtpbp3: (morphology) AB + MO2-gtpbp3 ZDB-PUB-160519-26
- il17a/f1: (macrophage increased amount) gl22Tg + MO1-il17a/f1 ZDB-PUB-210116-5
- timm23a: (hypoplastic) timm23a<hi887Tg/hi887Tg> ZDB-PUB-040708-1
- hspb7: (absent) WIK + CRISPR1-hspb7 + CRISPR2-hspb7 + CRISPR3-hspb7 ZDB-PUB-220514-8; (vacuolated) hspb7<wcm3/wcm3> ZDB-PUB-180115-2
